GO term: THO complex
Organism: Canis lupus familiaris
Source: Gene Ontology annotations
Aspect: cellular component
Evidence codes: IBA biological aspect of ancestor; IEA electronic annotation
The THO complex is a nuclear complex that is required for transcription elongation through genes containing tandemly repeated DNA sequences. The THO complex is also part of the TREX (TRanscription EXport) complex that is involved in coupling transcription to export of mRNAs to the cytoplasm. In S. cerevisiae, it is composed of four subunits: Hpr1p, Tho2p, Thp1p, and Mft1p, while the human complex is composed of 7 subunits.
Identifier: GO:0000347
Parent terms: is a nuclear protein-containing complex
Child terms with annotated genes: THO complex part of transcription export complex (6)

Genes annotated directly (1):
- A0A8I3MJX0: part of, IBA; IEA

Genes annotated directly: part of, IEA (4):
- THOC2 (THO complex subunit 2)
- THOC1 (THO complex subunit 1)
- THOC7 (THO complex subunit 7)
- THOC6 (THO complex subunit 6)

Further genes annotated to more specific terms (3):
LOC102153616 THOC3 THOC5
